Organism: Homo sapiens
Source: GenCC gene-disease validity submissions

Genes (1):
- CD59 (CD59 molecule (CD59 blood group)): moderate (autosomal recessive, Ambry Genetics); strong (autosomal recessive, Labcorp Genetics (formerly Invitae)) PMID:1382994 PMID:23149847; supportive (autosomal recessive, Orphanet) PMID:23149847

Disease: primary CD59 deficiency
Identifier: MONDO:0012858
